oxidised low-density lipoprotein particle clearance (GO:0150024)
Homo sapiens, miEAA, GO Annotations indirect mature

microRNAs (18):
hsa-miR-3116, hsa-miR-8485, hsa-miR-6516-3p, hsa-miR-26b-5p, hsa-miR-155-5p, hsa-miR-661, hsa-miR-8064, hsa-miR-4529-5p, hsa-miR-6872-3p, hsa-miR-4495, hsa-miR-448, hsa-miR-3187-3p, hsa-miR-7151-3p, hsa-miR-6807-5p, hsa-miR-335-5p, hsa-miR-4438, hsa-miR-3190-5p, hsa-miR-455-5p
